Organism: Xenopus tropicalis
Source: Alliance of Genome Resources disease annotations
Evidence codes: IEA electronic annotation

Associated genes (1):
- sec31a (SEC31 homolog A, COPII coat complex component): implicated via orthology, IEA based on SEC31A (Hsa), Sec31 (Dme)

Disease: Halperin-Birk syndrome
A syndrome characterized by structural brain defects, spastic quadriplegia with multiple contractures, profound developmental delay, seizures, dysmorphism, cataract, and optic nerve atrophy that has material basis in homozygous mutation in the SEC31A gene on chromosome 4q21.22.
Identifier: DOID:0070539
Synonyms: HLBKS; NEDSOSB; neurodevelopmental disorder with spastic quadriplegia, optic atrophy, seizures, and structural brain anomalies; SEC31A-RELATED CONDITION
Parent terms: is a autosomal recessive disease; is a spastic quadriplegic cerebral palsy; is a epilepsy; is a syndrome; is a optic atrophy; is a Neurodevelopmental Disorders
